Organism: Mus musculus
Source: ChIP-Atlas target genes
Method: ChIP-seq peaks within 1 kb of the transcription start site, averaged over public experiments; at most 1,000 genes are listed

Genes ranked by mean peak score (2):
Oasl1 Asmt

Factor: Yy2 (Yy2 transcription factor)
